Set: Enthesitis-Related Arthritis
Species: Homo sapiens
Database: Enrichr library DisGeNET
Set type: genes associated with a disease
Resource: https://www.disgenet.org

Genes (22):
- VIP (vasoactive intestinal peptide)
- IL6 (interleukin 6)
- MIR223 (microRNA 223)
- TLR2 (toll like receptor 2)
- CCR5 (C-C motif chemokine receptor 5)
- ESR1 (estrogen receptor 1)
- TLR5 (toll like receptor 5)
- TRAF6 (TNF receptor associated factor 6)
- TNF (tumor necrosis factor)
- ERAL1 (Era like 12S mitochondrial rRNA chaperone 1)
- IL9 (interleukin 9)
- TLR4 (toll like receptor 4)
- IL23R (interleukin 23 receptor)
- CXCL8 (C-X-C motif chemokine ligand 8)
- IL22 (interleukin 22)
- CRP (C-reactive protein)
- IL12A (interleukin 12A)
- ERAP1 (endoplasmic reticulum aminopeptidase 1)
- TLR1 (toll like receptor 1)
- TLR3 (toll like receptor 3)
- IL17D (interleukin 17D)
- GDE1 (glycerophosphodiester phosphodiesterase 1)
